Transcription factor: ATF6 (activating transcription factor 6)
Species: Homo sapiens
Database: ChEA3 tissue library, liver
Content: genes co-expressed with the factor in samples of this tissue

Co-expressed genes (300):
UHMK1, F5, TP53BP2, CDC42BPA, ZBTB37, CREG1, PRRC2C, PEX19, ASH1L, RPRD2, ZMYND11, OR2T6, SPG11, RNF115, ZNF148, RAPGEF6, KLHL20, RFC1, ANKHD1, SCAF11, UBR2, YTHDC2, NUP50, RAB3GAP2, CPEB4,
ARNT, PPP4R3B, PHF3, ZHX1, USP9X, ATP13A3, DENND4C, WASHC4, PDS5A, LTN1, FNIP1, QKI, RP4-785J1.1, C1QL3, DMXL1, APC, UBR3, POGK, ARHGEF12, DYNLL1P6, SMC6, TRIP12, TRAPPC8, LRRC58, CLOCK,
TRAPPC11, RC3H1, FBXO38, TRIM33, MON2, LMBRD2, ARFGEF2, MAP3K2, TAF2, PTCD3, PBRM1, RICTOR, ELK4, IDE, STRN, PCM1, ZNF507, NBPF19, VPS13C, WDR7, KCTD3, DOP1A, CLASP2, CTC-493P15.2, DARS2,
ZNF407, MSH3, ERBIN, RB1CC1, BLTP3B, XRN1, ITPR2, AQR, MTMR10, RELCH, CHD1, NF1, TBC1D5, PANK3, MTREX, UBE3A, RP4-608O15.4, XPO4, RANBP9, BDP1, PARP4, VCPIP1, ECPAS, SETX, PTAR1,
POLR3C, ODR4, RABEP1, PURA, DICER1, NCOA2, EBLN2, BOD1L1, PDZD8, MTR, WAC, SLC30A10, MED13, TASOR2, SETD2, POU2F1, PSME4, COPA, ASCC3, MLLT10, USP25, TPP2, RBM27, ALS2, EDEM3,
TRPM7, USP32, TPR, KIAA0232, ZNF252P, USF3, NFX1, KLHDC10, AFTPH, ZNF24, FRRS1, ICE2, CUL3, TMEM131, PRR14L, ZBTB41, AFF4, PUM2, ZZZ3, TCF20, DCAF6, USP45, USP34, ZBTB33, IPO8,
NHLRC2, NUCKS1, TASOR, HCFC2, MKLN1, URI1, DOCK11, PJA2, MIA3, TAS2R18P, RALGAPA2, VPS13D, DUTP7, SLC39A8, AGFG1, FCF1P5, DNAJC21, VPS45, EEA1, BCL2L13, SMC5, PTPN11, LPIN2, ATG2B, ZNF37A,
FHIP2A, GOLGB1, PIKFYVE, ILDR2, NIPBL, HEATR1, LARP4, TRMT1L, UBR1, KANSL1L, NDUFS1, DCAF8, GTF3C3, UAP1, FAM20B, WDR26, SLK, SKIC3, BACH1, MAP2, USP6NL, PDCD6IP, EPS15, COG5, REV1,
CEP57, PREPL, RNF169, ZBTB11, ATP11B, PPP1R15B, ATR, LATS1, ITSN1, FOXN2, BRD10, ZNF281, ZNF207, PDS5B, USP37, AC022819.1, USP38, TCF12, SETD7, LPP, SHPRH, DUTP1, AHCTF1, RP11-483E23.3, TAS2R30,
RP11-635N19.2, BIRC6, ATAD2B, OR4K7P, LEPR, ATRN, KDM5A, PSD3, MRPL53P1, FRS2, NFIB, ZBTB44, RNF111, USP16, SUZ12, LRP6, DDX6, KRIT1, A1CF, NUP153, BPNT2, CLINT1, AC019070.1, MAGI3, TOMM70,
MED23, RALGAPA1, BIVM-ERCC5, ATM, SMCHD1, RNGTT, VWA8, BCLAF1, PRP4K, AFF1, NAA15, DPP8, XRN2, DCAF10, CAP2, SLC35B4, RP4-814D15.1, VIRMA, AC069063.1, WAPL, ECD, TMEM161B, RGL1, MAN2A1, SPECC1L,
AP4E1, WDR19, TIGD1, SRFBP1, DYRK1A, ZNF33A, SENP6, RP11-216N14.7, AKAP11, EPC2, SMAD4, ZYG11B, RIF1, ZNF736P4Y, EEIG2, SCAF8, JMY, UPF2, GFM2, OTULIN, DCAF1, PPP2R5A, SYNJ1, GDI2, ZKSCAN8
